GO term: potassium ion transport
Species: Caenorhabditis elegans
Database: Gene Ontology annotations
Description: The directed movement of potassium ions (K+) into, out of or within a cell, or between cells, by means of some agent such as a transporter or pore.
Identifier: GO:0006813
Synonyms: cellular potassium ion transport
Parent terms: is a metal ion transport
Child terms with annotated genes: potassium ion transmembrane transport (99)
Aspect: biological process
Evidence codes: IDA direct assay; IEA electronic annotation; IMP mutant phenotype; ISS sequence or structural similarity; TAS traceable author statement

Genes annotated directly (9):
- eat-6 (Sodium/potassium-transporting ATPase subunit alpha): involved in, IMP PMID:9704004; IEA; ISS PMID:8613772
- exp-1 (Gamma-aminobutyric acid receptor exp-1): involved in, IDA PMID:14555952
- kcc-2 (K+/Cl-Cotransporter): involved in, IDA PMID:19675228
- kqt-1 (Potassium voltage-gated channel subfamily KQT member 5): involved in, IDA PMID:15797864; IEA
- kqt-3 (Potassium voltage-gated channel subfamily KQT member 1): involved in, IDA PMID:15797864; IEA
- slo-1 (BK channel;Calcium-activated potassium channel slo-1): involved in, IDA PMID:11738032; IEA
- slo-2 (RCK N-terminal domain-containing protein): involved in, IDA PMID:10903569; IEA
- sup-9 (Two pore potassium channel protein sup-9): involved in, TAS PMID:14534247
- twk-18 (TWiK family of potassium channels protein 18): involved in, IDA PMID:11027209

Genes annotated directly: involved in, IEA (26):
- catp-4 (Sodium/potassium-transporting ATPase subunit alpha)
- egl-2 (Potassium voltage-gated channel protein eag)
- egl-36 (Potassium voltage-gated channel protein egl-36)
- exp-2 (BTB domain-containing protein)
- irk-1 (Inward rectifier potassium channel irk-1)
- irk-2 (Inward rectifier potassium channel irk-1)
- irk-3 (IRK_C domain-containing protein;Inward rectifier potassium channel C-terminal domain-containing protein)
- kcnl-1 (Calmodulin-binding domain-containing protein)
- kcnl-2 (Calmodulin-binding domain-containing protein)
- kcnl-3 (Small conductance calcium-activated potassium channel-like protein 3)
- kcnl-4 (Calmodulin-binding domain-containing protein)
- kqt-2 (Ion transport domain-containing protein)
- kvs-1 (BTB domain-containing protein)
- kvs-2 (BTB domain-containing protein)
- kvs-3 (BTB domain-containing protein)
- kvs-4 (BTB domain-containing protein;putative voltage-gated potassium channel subunit kvs-4)
- kvs-5 (BTB domain-containing protein)
- nkb-1 (Sodium/potassium-transporting ATPase subunit beta-1)
- nkb-2 (Sodium/potassium-transporting ATPase subunit beta)
- nkb-3 (Sodium/potassium-transporting ATPase subunit beta;putative sodium/potassium-transporting ATPase subunit beta-3)
- shk-1 (Potassium voltage-gated channel protein shk-1)
- shl-1 (BTB domain-containing protein)
- shw-1 (BTB domain-containing protein)
- shw-3 (BTB domain-containing protein)
- tax-4 (Cyclic nucleotide-gated channel)
- unc-103 (Cyclic nucleotide-binding domain-containing protein;Potassium voltage-gated channel unc-103)

Further genes annotated to more specific terms (65):
- kcc-1 (K+/Cl-Cotransporter;Solute carrier family 12 member 6)
- pbo-4 (Na(+)/H(+) exchanger protein 7)
- twk-11 (Potassium channel domain-containing protein)
- twk-49 (Potassium channel domain-containing protein)
- twk-7 (TWiK family of potassium channels protein 7)
- nhx-2 (Na(+)/H(+) exchanger protein 2)
- twk-21 (Potassium channel domain-containing protein)
- twk-47 (Potassium channel domain-containing protein)
- nhx-3 (putative Na(+)/H(+) antiporter nhx-3)
- egl-23 (Potassium channel domain-containing protein)
- unc-58 (Potassium channel domain-containing protein;Uncoordinated protein 58)
- twk-2 (Potassium channel domain-containing protein)
- twk-9 (Potassium channel domain-containing protein;TWiK family of potassium channels protein 9)
- ncx-4 (Sodium/calcium exchanger membrane region domain-containing protein)
- twk-13 (Potassium channel domain-containing protein)
- twk-48 (Potassium channel domain-containing protein)
- nhx-1 (Sodium/hydrogen exchanger)
- catp-1 (Cation-transporting P-type ATPase N-terminal domain-containing protein)
- twk-5 (Potassium channel domain-containing protein)
- tric-1B.2 (Trimeric intracellular cation channel type 1B.2)
- twk-37 (Potassium channel domain-containing protein)
- twk-10 (Potassium channel domain-containing protein)
- twk-40 (Potassium channel domain-containing protein)
- twk-23 (Potassium channel domain-containing protein)
- twk-16 (Potassium channel domain-containing protein)
- twk-22 (Potassium channel domain-containing protein)
- ncx-5 (Sodium/calcium exchanger membrane region domain-containing protein)
- tric-1B.1 (Trimeric intracellular cation channel type 1B.1)
- twk-43 (Potassium channel domain-containing protein)
- catp-2 (Cation-transporting P-type ATPase N-terminal domain-containing protein)
- twk-28 (Potassium channel domain-containing protein)
- twk-33 (Potassium channel domain-containing protein)
- twk-25 (Potassium channel domain-containing protein)
- twk-6 (Potassium channel domain-containing protein)
- twk-29 (Potassium channel domain-containing protein)
- nhx-6 (Sodium/hydrogen exchanger)
- twk-42 (Potassium channel domain-containing protein)
- nhx-5 (Sodium/hydrogen exchanger)
- nhx-9 (putative Na(+)/H(+) antiporter nhx-9)
- twk-36 (Potassium channel domain-containing protein)
- twk-12 (TWiK family of potassium channels protein 12)
- T04B8.5 (Solute carrier family 12 member 9)
- twk-24 (Potassium channel domain-containing protein)
- catp-3 (Cation-transporting P-type ATPase N-terminal domain-containing protein)
- nkcc-1 (Solute carrier family 12 member 1;Solute carrier family 12 member 9)
- twk-45 (Potassium channel domain-containing protein)
- twk-35 (Potassium channel domain-containing protein)
- twk-31 (Potassium channel domain-containing protein)
- twk-34 (Potassium channel domain-containing protein)
- unc-36 (Voltage-dependent calcium channel unc-36)
- twk-8 (Potassium channel domain-containing protein)
- twk-14 (Potassium channel domain-containing protein)
- twk-44 (Potassium channel domain-containing protein)
- twk-46 (Two pore potassium channel protein sup-9)
- twk-3 (Potassium channel domain-containing protein)
- B0303.11 (Solute carrier family 12 protein B0303.11)
- twk-30 (Fibronectin type-III domain-containing protein)
- F10E7.9 (Amino acid permease/ SLC12A domain-containing protein)
- twk-26 (Potassium channel domain-containing protein)
- twk-4 (Potassium channel domain-containing protein)
- kcc-3 (Amino acid permease;Potassium/chloride cotransporter 3)
- B0310.1 (uncharacterized protein)
- twk-39 (Potassium channel domain-containing protein)
- twk-32 (Fibronectin type-III domain-containing protein)
- twk-1 (Potassium channel domain-containing protein)
